Disease: Trisomy 12
Species: Homo sapiens
Database: DisGeNET, all sources
UMLS: C0432408
Class: Disease or Syndrome

Score 0.1 to 0.3 (8):
ATM, CD38, IGH, TP53, IGHV3OR16-7, IGHV3-69-1, LOC102723407, LOC102724971

Score below 0.1, mostly text-mined (68):
- NOTCH1 (notch receptor 1)
- ZAP70 (zeta chain of T cell receptor associated protein kinase 70)
- MS4A1 (membrane spanning 4-domains A1)
- CCND1 (cyclin D1)
- CLLS2 (Disrupted in B-cell neoplasia)
- KRT20 (keratin 20)
- DEL13Q14 (Chromosome 13q14 deletion syndrome)
- BCL2 (BCL2 apoptosis regulator)
- ITGA4 (integrin subunit alpha 4)
- BCL3 (BCL3 transcription coactivator)
- BIRC3 (baculoviral IAP repeat containing 3)
- CD79B (CD79b molecule)
- FCER2 (Fc epsilon receptor II)
- IGF1R (insulin like growth factor 1 receptor)
- ITGAL (integrin subunit alpha L)
- MDM2 (MDM2 proto-oncogene)
- SPN (sialophorin)
- SF3B1 (splicing factor 3b subunit 1)
- MIR29C (microRNA 29c)
- FAS (Fas cell surface death receptor)
- B2M (beta-2-microglobulin)
- BTK (Bruton tyrosine kinase)
- CCND2 (cyclin D2)
- CD19 (CD19 molecule)
- CD22 (CD22 molecule)
- CD27 (CD27 molecule)
- CD34 (CD34 molecule)
- CDKN1B (cyclin dependent kinase inhibitor 1B)
- DBH (dopamine beta-hydroxylase)
- DKC1 (dyskerin pseudouridine synthase 1)
- FANCB (FA complementation group B)
- GATA1 (GATA binding protein 1)
- GLI1 (GLI family zinc finger 1)
- HRAS (HRas proto-oncogene, GTPase)
- IL2RA (interleukin 2 receptor subunit alpha)
- IL15 (interleukin 15)
- IRF4 (interferon regulatory factor 4)
- ISG20 (interferon stimulated exonuclease gene 20)
- ITGB2 (integrin subunit beta 2)
- KRAS (KRas proto-oncogene, GTPase)
- LPL (lipoprotein lipase)
- MYD88 (MYD88 innate immune signal transduction adaptor)
- P2RX7 (purinergic receptor P2X 7)
- POU5F1 (POU class 5 homeobox 1)
- PTCH1 (patched 1)
- PTPRC (protein tyrosine phosphatase receptor type C)
- RB1 (RB transcriptional corepressor 1)
- CCL21 (C-C motif chemokine ligand 21)
- CXCL12 (C-X-C motif chemokine ligand 12)
- SNRPN (small nuclear ribonucleoprotein polypeptide N)
- TERT (telomerase reverse transcriptase)
- HSP90B1 (heat shock protein 90 beta family member 1)
- TRRAP (transformation/transcription domain associated protein)
- HIP1R (huntingtin interacting protein 1 related)
- COLEC10 (collectin subfamily member 10)
- ATF5 (activating transcription factor 5)
- IGHV4-39 (immunoglobulin heavy variable 4-39)
- PLSCR4 (phospholipid scramblase 4)
- ARHGAP20 (Rho GTPase activating protein 20)
- NANOG (Nanog homeobox)
- CLEC12A (C-type lectin domain family 12 member A)
- SLC35B2 (solute carrier family 35 member B2)
- MIR15A (microRNA 15a)
- MIR29B1 (microRNA 29b-1)
- MIR29B2 (microRNA 29b-2)
- CLLU1 (chronic lymphocytic leukemia up-regulated 1)
- POU5F1P3 (POU class 5 homeobox 1 pseudogene 3)
- POU5F1P4 (POU class 5 homeobox 1 pseudogene 4)
